Set: fatty acid beta-oxidation (GO:0006635)
Species: Caenorhabditis elegans
Database: WormEnrichr library Coexpression Predicted GO Biological Process 2018
Set type: genes predicted for the term from their co-expression with genes already linked to it

Genes (199):
aagr-1 aagr-2 aat-4 aat-6 abce-1 abhd-3.1 abhd-3.2 abt-4 AC3.5 acaa-2 acdh-1 acl-7 acox-1.1 acox-1.2 acox-1.4 acox-1.5 acox-1.6 acox-3 acs-1 act-5 adt-2 ahcy-1 alp-1 amt-4 apy-1
asb-2 asg-2 asp-2 asp-3 asp-5 atad-3 B0303.11 B0395.3 bas-1 bcat-1 bckd-1B C01B10.3 C14H10.3 C18B2.5 C26B9.5 C31H5.6 C38H2.2 C45E5.1 cept-1 cnnm-2 copg-1 cpl-1 cpr-4 cpr-5 cpr-6
cpt-2 cpt-5 cpz-1 cpz-2 csq-1 ctl-1 ctl-2 ctsa-1.1 ctsa-2 ctsa-3.1 cyc-1 cyp-35A2 daf-22 dhcr-24 dhs-28 dpy-13 dpy-5 dpy-8 dpyd-1 ech-4 ech-5 ech-7 eelo-2 elo-1 elo-2
elo-3 elo-5 elo-6 erm-1 etfa-1 F09E5.3 F32H5.1 F35C8.5 F56F10.1 fat-6 fbp-1 fce-1 fshr-1 gale-1 gas-1 gba-1 gba-4 gcp-2.1 gly-5 gob-1 got-1.2 gpd-2 gpd-3 gpdh-2 grd-5
gsnl-1 gstk-1 gta-1 haao-1 hacl-1 haf-4 haf-9 hpd-1 hphd-1 hyl-2 inx-16 K02F3.2 K12H4.7 kat-1 kynu-1 ldp-1 let-754 lev-11 lipl-5 lon-3 lonp-2 ltah-1.2 mans-2 maoc-1 mdh-1
mlc-1 mnr-1 mppa-1 mrp-3 mxl-3 nas-37 nduf-9 ndus-8 nekl-3 nhr-80 nhx-2 nhx-8 nspg-6 nuo-1 nuo-5 oatr-1 pbo-4 pck-2 pcp-1 pcp-2 pcp-3 pcp-4 pept-1 pgm-1 pgp-3
pmt-2 prdh-1 prx-11 prx-13 R07E3.1 R09F10.1 R102.4 rhr-1 rol-6 sdha-1 sec-23 sgk-1 slc-36.2 smp-2 spl-1 sptl-1 sqt-1 sqt-2 srdh-1 srf-3 strt-10 T02G5.7 T04B8.5 T16G12.1 T25B9.9
tdo-2 tmem-135 tnt-2 tpi-1 trak-1 tufm-1 unc-27 vha-12 vha-16 vha-20 vha-4 vha-5 vha-6 Y16B4A.2 Y32F6A.4 Y32F6B.1 Y38F2AR.12 Y47G6A.19 Y7A5A.1 ZC434.9 zip-3 zipt-13 zipt-2.1 ZK550.6
